L33
Homo sapiens, Harmonizome dataset Achilles Cell Line Gene Essentiality Profiles

Human pancreatic cancer cell line. (BRENDA Tissue and Enzyme Source Ontology, BTO_0004571)

Set type: cell line
Association: gene-cell line associations by sensitivity of cell line to gene knockdown
Measurement: relative cell proliferation

Increased fitness (238):
NCR1, OR10R2, PSIP1, ZNF621, DDX3X, ZSCAN5A, ZNF426, DCP1A, ANKFY1, NFATC3, RGS4, DLG2, RABIF, UBE2J2, SLC16A6, MAPK9, PLA2G7, COTL1, FBXL5, SLC15A4, GFOD2, NPRL2, CUL9, PARP8, RRAGC,
ZP2, CHFR, HLA-DQA1, IKZF2, PLOD1, CPB1, PLXNB2, RXFP4, MEN1, LYRM2, TBX5, HSDL1, MRM2, MIF, MAST2, ZNF485, PTPRCAP, EMD, ZNF860, EIF2D, LCK, ZNF566, USP21, HCAR1, S100A13,
SHOX2, RHAG, MED16, UCK1, LMO7, H3C8, TRIM6, ZNF529, UBE2A, IVNS1ABP, TFB2M, RMC1, ELOC, RASL10B, ALG13, DDX6, BMP2K, CTSD, INPP4B, SLC14A2, CLPB, RASD2, UBE2H, MVD, KCNJ10,
CD72, HIPK1, SRPK1, BRWD1, TSHZ2, ADK, POC1A, PTGS2, NDUFA8, BAAT, FGG, USP7, SMPDL3A, CAPN5, POLR2J4, EED, CXCL16, HLX, ZNF382, AGAP2, ALX3, PTGR1, POLR3G, DMAC2L, RARRES1,
EHMT2, GABRB3, PAQR3, AHCYL2, YEATS4, DEGS1, CDO1, STX5, RBKS, DRC8, GIPR, NOG, UGDH, RYK, CALU, USP6, MRGPRD, ZNF236, IFT54, ZFR, ATIC, BRAP, PDE9A, HNMT, UBE3B,
ZNF702P, BCL2L2-PABPN1, ATF6, SKIL, IFNGR1, AHCTF1, GBX2, SLC16A1, SIX4, ESRRA, RCOR3, CARS1, STS, SH3TC1, CCL7, COXFA4L2, GNA11, STARD8, PIR, NUDT9, ZNF433, CASK, TTLL1, CHD6, MFN1,
MAPK1, HYAL1, HSD17B2, HTR2B, NSD3, PREX1, PRKAR1A, RWDD2A, PSMD4, IL22, EGR1, KHSRP, SRM, TOM1, HSPA4, TGFA, NPEPPS, MSMO1, CUTC, FMNL1, CHST10, ZNF581, POLM, KIFC1, AKIP1,
EBF1, BATF, ARNT, ABCB5, BRI3, MMP19, IKBKB, GLUL, TMEM234, PLA2G3, OTUD7A, GMPS, CDX4, SRSF4, FADS6, TBC1D2B, UHRF2, NDUFB3, RHOG, TCOF1, GSTP1, PNLIPRP1, MYEF2, TGFB2, G2E3,
MDH1, ADPRHL1, DIO2, ITGAM, EDA, HARS1, ARSA, CXCL10, KRT3, CES1, SAG, MITF, CAPN11, ESPL1, RNF144A, UBE3A, MAPT, UMODL1, USP20, KIR3DX1, RAB33A, CD274, PRKCE, TFCP2L1, SLC26A11,
NES, CYP2B6, IDH3G, CTSH, GRINA, CCNK, ODC1, TMPRSS5, CBLL2, CNGA1, ZNF714, INPP5A, RNF17

Decreased fitness (315):
ARHGAP35, FFAR3, DNAJC8, IGF2R, GDF10, SIX6, ENC1, CRX, UGT2B4, SLC26A3, ZFP62, HPD, SULT4A1, ARL13B, CCDC146, FOXD4L4, TFAP2E, PLRG1, NUDT1, PCDHB11, ISX, FOXD4L5, MBD1, WDR54, BAZ1B,
MNT, IDE, ARAP1, LAMA3, CYP11B2, BACH2, NDUFB9, DPP6, ITGA2B, C1QBP, HELLS, ADORA1, RPGR, SERPING1, EZR, GSS, REG3A, SLIT2, ATP6V0A1, SMPDL3B, PAQR6, TRIM36, SLC35F2, NR3C1, FGD5,
XYLB, HRH2, TSC22D4, DNAJB11, PTGER3, RARB, ETNK1, SLC6A9, AP3S2, FETUB, CP, KCNG4, PARP12, UCHL3, AIFM1, GAPDHS, KLK1, ZNF600, NAA10, ZNF83, SYT3, ZNF217, GTF2A1, RNF149, CELSR1,
ZNF41, RHD, OXCT1, FIP1L1, STRN3, TNPO3, SLC25A27, OC90, ERCC1, NAA38, GRSF1, ZC3HAV1, AGA, PMS2, ZNF800, ICMT, FLNB, OR2T1, UNKL, SYT9, ADGRE3, SLC16A5, PAQR4, IFT27, HLA-DRB3,
ABLIM3, PTGS1, SERPINB2, PIK3CG, AQP3, B3GAT2, ABCC13, SRP19, PGRMC2, HDAC8, PHACTR1, HSD17B12, LANCL2, NECTIN2, GTPBP3, RACGAP1, NDUFA9, MET, DHRS4, PITRM1, HLA-DRB1, FUBP3, LSM6, H3-5, TRIM45,
BHMT2, RXRB, CYP2C9, SGCE, KCNV1, COX8A, MICAL3, FBXO17, IL1RN, MAP2K3, EXOC2, PTPN7, DBN1, ARHGAP24, ERBB3, SSB, BCL9L, COL5A2, HMGB1, CNGB3, HTRA4, PEX1, PSMA3, CALML3, THOC7,
TRAF4, LSM3, RAB43, PRICKLE4, CDH20, SAE1, CALCR, TRIM26, PHF11, YWHAE, ICAM4, SF3B2, CLIP1, NPC1, DKC1, TAF1B, GTF3C4, EBNA1BP2, KRT24, CANX, COL11A1, TMLHE, LIPM, UBAP1, ZNF490,
RNF130, REXO2, IL1R1, KRT19, TASP1, H2AZ1, HAAO, SOX14, CLDN18, G6PC2, PDGFRA, FGF21, USP40, CCNC, BCAR3, TBX21, GAL, PPP1R15B, MTA1, CHST14, KCMF1, NPTN, OR1S1, ATG4B, SRGAP3,
CLDN14, EGFR, HBE1, CTDSP1, LBX1, COQ8A, CTSE, BTF3P11, ASPH, BTF3L4, CBLIF, EP300, LY75, GSK3B, CDK11B, SPARC, DDX46, RNF34, PBX2, ACAT2, TLE5, LONP1, RASAL1, POLR1C, TUSC1,
CLEC3B, NME4, NDUFB2, CCR7, DPRX, CHN1, RPL7, ZNF788P, RAB22A, ALG12, PIN1P1, ATP10A, PPWD1, GCKR, LRP12, SNAPC3, TMC7, UBL4B, TNFAIP8, DHX29, ADGRD2, ATP6V1G2, CYP2A6, GRK7, NAMPT,
CWC22, ERF, ARPC1B, PCDHA8, PLA2G4B, ZNF436, PGP, MLC1, THPO, COX7B2, CKS2, SNRPC, LENG8, ADRB2, NUP58, PTCH1, OTUB2, COPS8, DMTF1, NTSR2, H2AC8, ATP5F1A, NPHP4, NELL1, LRPPRC,
SLC1A7, ZFX, FGFR1, SGK1, VPS26A, ACYP1, TRIM33, APOM, SREBF1, PHB2, ATG4C, CDKN1A, ZNF773, TAMALIN, STK3, FOXC1, TMED3, PEX12, FNTA, ZSCAN20, RPS29, RBPJ, RNF146, CHRNB1, DHRS4L2,
NUCLEOLIN, PITX3, ACCS, CHRNA4, CYP2A13, HSPA1B, ZRANB2, NEK5, ANTXR1, PMPCB, METAP2, C1QA, MCHR2, CACNA1F, QSOX1
